Transmembrane Receptor Protein Tyrosine Kinase Activity (GO:0004714)
Homo sapiens, Enrichr library GO Molecular Function 2026

Set type: genes annotated to a Gene Ontology molecular function
Resource: http://www.geneontology.org/

Genes (52):
- ALK (ALK receptor tyrosine kinase)
- AXL (AXL receptor tyrosine kinase)
- CRIM1 (cysteine rich transmembrane BMP regulator 1)
- CSF1R (colony stimulating factor 1 receptor)
- DDR1 (discoidin domain receptor tyrosine kinase 1)
- DDR2 (discoidin domain receptor tyrosine kinase 2)
- EFEMP1 (EGF-like fibulin extracellular matrix protein 1)
- EGFR (epidermal growth factor receptor)
- EPHA1 (EPH receptor A1)
- EPHA2 (EPH receptor A2)
- EPHA3 (EPH receptor A3)
- EPHA4 (EPH receptor A4)
- EPHA5 (EPH receptor A5)
- EPHA8 (EPH receptor A8)
- EPHB3 (EPH receptor B3)
- EPHB4 (EPH receptor B4)
- EPHB6 (EPH receptor B6)
- ERBB2 (erb-b2 receptor tyrosine kinase 2)
- ERBB4 (erb-b2 receptor tyrosine kinase 4)
- FGFR1 (fibroblast growth factor receptor 1)
- FGFR2 (fibroblast growth factor receptor 2)
- FGFR3 (fibroblast growth factor receptor 3)
- FGFR4 (fibroblast growth factor receptor 4)
- FGFRL1 (fibroblast growth factor receptor like 1)
- FLT1 (fms related receptor tyrosine kinase 1)
- FLT3 (fms related receptor tyrosine kinase 3)
- FLT4 (fms related receptor tyrosine kinase 4)
- IGF1R (insulin like growth factor 1 receptor)
- INSR (insulin receptor)
- INSRR (insulin receptor related receptor)
- KDR (kinase insert domain receptor)
- KIT (KIT proto-oncogene, receptor tyrosine kinase)
- LTK (leukocyte receptor tyrosine kinase)
- MERTK (MER proto-oncogene, tyrosine kinase)
- MET (MET proto-oncogene, receptor tyrosine kinase)
- MST1R (macrophage stimulating 1 receptor)
- MUSK (muscle associated receptor tyrosine kinase)
- NRP1 (neuropilin 1)
- NRP2 (neuropilin 2)
- NTRK1 (neurotrophic receptor tyrosine kinase 1)
- NTRK2 (neurotrophic receptor tyrosine kinase 2)
- NTRK3 (neurotrophic receptor tyrosine kinase 3)
- PDGFRA (platelet derived growth factor receptor alpha)
- PDGFRB (platelet derived growth factor receptor beta)
- RET (ret proto-oncogene)
- ROR1 (ROR family WNT receptor 1)
- ROR2 (ROR family WNT receptor 2)
- ROS1 (ROS proto-oncogene 1, receptor tyrosine kinase)
- RYK (receptor like tyrosine kinase)
- TEK (TEK receptor tyrosine kinase)
- TIE1 (tyrosine kinase with immunoglobulin like and EGF like domains 1)
- TYRO3 (TYRO3 protein tyrosine kinase)
